Organism: Sus scrofa
Source: Gene Ontology annotations
Aspect: biological process
Evidence codes: IEA electronic annotation

Genes annotated directly (1):
- MYO18A (myosin XVIIIA): involved in, IEA

GO term: asymmetric Golgi ribbon formation
The asymmetric formation of a continuous ribbon of interconnected Golgi stacks of flat cisternae that contributes to the establishment of epithelial cell polarity.
Identifier: GO:0090164
Parent terms: is a Golgi ribbon formation; part of establishment of epithelial cell polarity
